CAMKK1 (Homo sapiens): relations recorded in curated interaction databases

CAMKK1 interacts with AKT1 (HPRD) [PMID 10833263]; ANXA7 (BioGRID) [PMID 26496610]; APP (BioGRID) [PMID 21832049]; BRINP1 (IntAct/BioGRID) [PMID 26496610]; CALM1 (BioGRID/HPRD) [PMID 7642608, 33961781, 35271311]; CALM2 (BioGRID/HPRD) [PMID 7642608, 33961781, 35271311]; CALM3 (BioGRID/HPRD) [PMID 7642608, 33961781, 35271311]; CAMK1 (IntAct/BioGRID/HPRD) [PMID 10187789, 32707033]; CAMK1D (HPRD) [PMID 12935886]; CAMK4 (IntAct/BioGRID/HPRD) [PMID 9705275, 32707033]; CCNE1 (BioGRID) [PMID 36736316]; CSNK1E (IntAct/BioGRID) [PMID 26496610]; CTSA (IntAct/BioGRID) [PMID 32707033]; DDB1 (IntAct/BioGRID) [PMID 26496610]; ELAC2 (IntAct/BioGRID) [PMID 26496610]; FBXL6 (IntAct/BioGRID) [PMID 26496610]; FHL3 (IntAct/BioGRID) [PMID 32707033]; FLNA (IntAct) [PMID 32814053]; GARRE1 (IntAct/BioGRID) [PMID 28514442, 33961781]; GCH1 (BioGRID) [PMID 19294699]; GLB1 (IntAct/BioGRID) [PMID 32707033]; H3-3A (IntAct/BioGRID) [PMID 26496610]; H3-3B (IntAct/BioGRID) [PMID 26496610]; HSP90AA1 (BioGRID) [PMID 22939624]; HSP90AB1 (IntAct) [PMID 22939624].
CAMKK1 interacts with HSPB1 (IntAct) [PMID 32814053]; HTT (IntAct) [PMID 32814053]; IRGM (BioGRID) [PMID 33961781]; KIAA2013 (IntAct/BioGRID) [PMID 26496610]; KIF1B (IntAct) [PMID 32814053]; LPIN3 (IntAct/BioGRID) [PMID 28514442, 33961781]; MKNK1 (IntAct/BioGRID) [PMID 32707033]; NEFL (IntAct) [PMID 32814053]; NEPRO (IntAct/BioGRID) [PMID 26496610]; NSA2 (IntAct/BioGRID) [PMID 26496610]; NTHL1 (IntAct/BioGRID) [PMID 26496610]; PADI6 (BioGRID) [PMID 33961781]; PARK7 (IntAct) [PMID 32814053]; PIAS4 (IntAct) [PMID 32814053]; PRKAA1 (BioGRID) [PMID 20801214]; PRKN (BioGRID) [PMID 35256949]; PRPS1 (IntAct) [PMID 32814053]; RNF11 (IntAct) [PMID 32814053]; RPS10 (IntAct/BioGRID) [PMID 26496610]; RUVBL1 (IntAct/BioGRID) [PMID 28514442, 33961781]; RUVBL2 (IntAct/BioGRID) [PMID 28514442, 33961781]; SAFB2 (IntAct/BioGRID) [PMID 26496610]; SELENBP1 (BioGRID) [PMID 33961781]; SF3B5 (IntAct/BioGRID) [PMID 32707033]; SFN (IntAct) [PMID 36931259].
CAMKK1 interacts with SGK1 (HPRD) [PMID 12628440]; SNCA (IntAct) [PMID 32814053]; SOD1 (IntAct) [PMID 32814053]; TRIM11 (IntAct/BioGRID) [PMID 28514442, 33961781]; UBQLN2 (BioGRID) [PMID 33277362]; WFS1 (IntAct) [PMID 32814053]; YWHAB (IntAct/BioGRID) [PMID 24255178, 32707033]; YWHAE (IntAct/BioGRID) [PMID 32707033, 36931259]; YWHAG (IntAct/BioGRID/HPRD) [PMID 15324660, 32707033]; YWHAH (IntAct/BioGRID) [PMID 18242179, 32707033, 36931259]; YWHAQ (IntAct/BioGRID) [PMID 23444366, 32707033].